Phenotype: sensitive to guanazole
Species: Schizosaccharomyces pombe
Database: PomBase single-locus phenotype annotations
Description: A phenotype observed in the vegetative growth phase of the life cycle in which cells show increased sensitivity to guanozole. Cells stop growing (and may die) at a concentration of guanozole that allows wild type cells to grow.
Identifier: FYPO:0008295
Parent terms: is a increased sensitivity to chemical during vegetative growth

Genes whose perturbation gives this phenotype (1):
- suc22 (ribonucleotide reductase small subunit Suc22): suc22-S239F (amino_acid_mutation, Not assayed or wild type, cell growth assay) PMID:38188419
